# increased cell population proliferation in trunk

Organism: Xenopus laevis
Source: Xenbase phenotype annotations

An increased occurrence of cell population proliferation in trunk.

Genes whose perturbation gives this phenotype (4):
- lif.L (LIF, interleukin 6 family cytokine L homeolog): mRNA injection PMID:30578761
- lif.S (LIF, interleukin 6 family cytokine S homeolog): mRNA injection PMID:30578761
- lifr.L (LIF receptor subunit alpha L homeolog): mRNA injection PMID:30578761
- lifr.S (LIF receptor subunit alpha S homeolog): mRNA injection PMID:30578761

Identifier: XPO:0135494
